Phenotype: Brachioradialis areflexia
Species: Homo sapiens
Database: Human Phenotype Ontology gene annotations
Description: Inability to elicit brachioradialis tendon reflex.
Identifier: HP:0033229
Synonyms: Areflexia of brachioradialis
Parent terms: is a Areflexia of upper limbs

Genes with this phenotype in their diseases (1):
- CLPB (ClpB family mitochondrial disaggregase): 3-methylglutaconic aciduria, type VIIB (OMIM:616271, 1/5)
